# phosphatidylinositol-3,4,5-trisphosphate 5-phosphatase activity

Organism: Schizosaccharomyces pombe
Source: Gene Ontology annotations
Aspect: molecular function
Evidence codes: IDA direct assay

1,2-diacyl-sn-glycero-3-phospho-(1D-myo-inositol-3,4,5-trisphosphate) + H2O = 1,2-diacyl-sn-glycero-3-phospho-(1D-myo-inositol-3,4-bisphosphate) + phosphate.

Genes annotated directly (1):
- syj1 (inositol-1,4,5-trisphosphate 5-phosphatase 1): enables, IDA PMID:11348594; IDA PMID:15316017

Identifier: GO:0034485
Parent terms: is a phosphatidylinositol trisphosphate phosphatase activity; is a phosphatidylinositol phosphate 5-phosphatase activity
